# Doxepin

Organism: Homo sapiens
Source: Harmonizome dataset HMDB Metabolites of Enzymes
Set type: metabolite
Association: protein-metabolite associations by manual literature curation
Measurement: association by literature curation

A dibenzooxepine that is 6,11-dihydrodibenzo[b,e]oxepine substituted by a 3-(dimethylamino)propylidene group at position 11. It is used as an antidepressant drug. (Chemical Entities of Biological Interest Ontology, CHEBI_4710)

Genes (25):
CYP1A2 HTR2B HTR2C DRD2 HRH2 CYP2C9 HRH1 ADRA2A ABCB1 CHRM4 CHRM1 ADRA1B ADRA2B SLC6A4 CHRM2 ADRA2C HTR1A SLC6A2 CHRM3 ADRA1A ADRA1D CYP2D6 HTR2A CHRM5 CYP2C19

Link: http://www.hmdb.ca/metabolites/HMDB15273
